GOBP_INTRACELLULAR_PH_ELEVATION
Mus musculus, MSigDB 2026.2.Mm, GO biological process

intracellular pH elevation

Exact source: GO:0051454

Members (11):
- Tmem175 (transmembrane protein 175)
- Oca2 (oculocutaneous albinism II)
- Car2
- Slc26a3 (solute carrier family 26, member 3)
- Cln3 (CLN3 lysosomal/endosomal transmembrane protein, battenin)
- Slc7a11 (solute carrier family 7 (cationic amino acid transporter, y+ system), member 11)
- Lamp1 (lysosomal-associated membrane protein 1)
- Cftr (CF transmembrane conductance regulator)
- Slc26a6 (solute carrier family 26, member 6)
- Slc45a2 (solute carrier family 45, member 2)
- Lamp2 (lysosomal-associated membrane protein 2)
